Gene list: Larynx atresia
Species: Homo sapiens
Database: Enrichr library Rare Diseases GeneRIF ARCHS4 Predictions
Set type: genes associated with a disease
Resource: https://www.ncbi.nlm.nih.gov/gene/about-generif

Genes (200):
AGXT, CD81, COL4A5, H6PD, SPSB1, FURIN, NEK6, PSG5, CFHR5, SNX9, COL5A2, CKAP4, PSG9, C1R, ITPKC, GAS6, SEC61A1, FBLN1, LAMP1, BCL3, LRP10, CYP19A1, ADGRA2, ITIH4, PAPPA,
PLPP3, PXDN, DDR2, PSG11, SLC12A4, CD248, MRC2, F7, C8B, CDH11, HEG1, TNFRSF10B, SNX33, NIBAN2, FSTL1, APOA5, HTRA1, LTBP2, COL12A1, MAT1A, PDGFRB, SSC5D, PARVA, EHD1, EPHX1,
MYOF, SVEP1, VASN, CNOT12, MXRA8, PDLIM7, C8A, SH3PXD2A, CSHL1, KANK2, LOXL1, ITGA11, TNIP1, DRAM1, CSH2, NOTCH2, RCN3, ADAMTS7, LOXL2, SLC38A3, CYP4A11, COL6A3, MTARC2, PLXNB2, ARG1,
SERPING1, TIMP2, C1S, PSG1, DPYS, EFEMP2, MAPKAPK2, APOC4-APOC2, NDST1, LRP1, SH3PXD2B, BGN, C6, HPX, FBLN2, ARHGAP31, PODN, FTCD, ADAM33, CSH1, PCOLCE, ARHGEF17, ADM, PRRX1, UGT1A4,
SERPINH1, LAMB2, NFKB2, EPAS1, EHD2, PLG, MTND4P20, SLC22A1, HPR, CYP8B1, MYO1C, ACTN1, NUCB1, HSD17B6, SLC25A47, CCDC80, PALLD, CCN1, ADH1A, PSG6, ITIH1, MMP14, FRMD6, SQSTM1, FZD2,
IGFBP4, NFATC4, CRIM1, TAGLN, CLIC4, COPZ2, AFM, ADAM12, HGFAC, TNS3, VTN, MMP2, ICAM1, C3P1, RP5-966M1.6, COL1A2, ORM1, FBN1, KIRREL1, CALD1, FBLN5, CYTH3, CYB5R3, RP4-608O15.3, MYLK,
NID1, CCN2, MYL9, PTPN21, PDCD1LG2, SPARC, COL3A1, COL6A2, KNG1, VGLL3, RRAS, COL16A1, CREB3L1, CHPF2, VIM, LMNA, PTX3, MRGPRF, SOCS3, EXT1, TMEM47, PXDC1, EVC, GPC1, ORM2,
LAMC1, THBS1, SLC22A7, COL5A1, SLIT3, CAVIN1, CYP2D6, SYDE1, UROC1, NECTIN2, TPM4, HP, SEPTIN11, COL1A1, PSG4, ADAMTS2, ITGBL1, EMILIN1, COL6A1, SLC39A13, SDS, PFKFB3, PSG3, TSPAN4, BMP1
